Relations of Homo sapiens NDOR1 in curated interaction databases, through Pathway Commons

NDOR1 interacts with ARNT (BioGRID) [PMID 33961781]; ASPSCR1 (BioGRID) [PMID 33961781]; BOLA2 (IntAct) [PMID 27519415]; BOLA2B (IntAct) [PMID 27519415]; BRIP1 (BioGRID) [PMID 33961781]; C7orf57 (BioGRID) [PMID 32296183]; CASK (BioGRID) [PMID 33961781]; CCDC33 (IntAct/BioGRID) [PMID 25416956, 31515488]; CENATAC (IntAct/BioGRID) [PMID 32296183]; CIAPIN1 (IntAct/BioGRID) [PMID 25416956, 26186194, 27519415, 28514442, 31515488, 32296183 and 1 more]; COL12A1 (BioGRID) [PMID 35831314]; CYCS (BioGRID) [PMID 10625700]; EFHC2 (IntAct/BioGRID) [PMID 25416956]; EN2 (BioGRID) [PMID 33961781]; ENOX2 (BioGRID) [PMID 32296183]; GAS8 (IntAct/BioGRID) [PMID 32296183]; GLRX3 (IntAct/BioGRID) [PMID 27519415, 33961781]; GNGT1 (BioGRID) [PMID 33961781]; GPS2 (IntAct/BioGRID) [PMID 32296183]; HOXB2 (IntAct/BioGRID) [PMID 32296183]; KIAA0408 (IntAct/BioGRID) [PMID 32296183]; KIF20A (BioGRID) [PMID 33961781]; LMO2 (IntAct/BioGRID) [PMID 32296183]; LMO3 (IntAct/BioGRID) [PMID 32296183]; LNX1 (IntAct/BioGRID) [PMID 32296183].
NDOR1 interacts with LRRC41 (BioGRID) [PMID 33961781]; MEOX1 (IntAct/BioGRID) [PMID 32296183]; MPLKIP (BioGRID) [PMID 33961781]; MTUS2 (IntAct/BioGRID) [PMID 25416956, 31515488, 32296183]; NAB2 (IntAct/BioGRID) [PMID 32296183]; NLK (IntAct/BioGRID) [PMID 32296183]; PSMB6 (IntAct/BioGRID) [PMID 32296183]; RNASEH2A (BioGRID) [PMID 22939629]; SETD3 (BioGRID) [PMID 22939629]; SKIC2 (BioGRID) [PMID 22939629]; SLBP (BioGRID) [PMID 33961781]; SPIN3 (BioGRID) [PMID 33961781]; TCF4 (IntAct/BioGRID) [PMID 25416956, 31515488, 32296183]; TCHP (IntAct/BioGRID) [PMID 25416956, 31515488, 32296183]; TEPSIN (IntAct/BioGRID) [PMID 32296183]; TLE5 (IntAct/BioGRID) [PMID 32296183]; TOP3B (BioGRID) [PMID 35748872]; TRIM67 (BioGRID) [PMID 36215168]; UBQLN1 (IntAct/BioGRID) [PMID 32296183]; UBQLN2 (IntAct/BioGRID) [PMID 32296183]; ZBTB42 (IntAct/BioGRID) [PMID 32296183]; ZC2HC1C (IntAct/BioGRID) [PMID 32296183]; ZNF148 (BioGRID) [PMID 33961781]; ZNF620 (IntAct/BioGRID) [PMID 32296183]; ZNF658 (BioGRID) [PMID 33961781].
NDOR1 interacts with ZNF774 (IntAct/BioGRID) [PMID 32296183].